congenital diarrhea 7 with exudative enteropathy
Caenorhabditis elegans, Alliance of Genome Resources disease annotations

A congenital diarrhea characterized by early-onset nonbloody watery diarrhea and unresponsiveness to soy-based or elemental formulas that has material basis in homozygous or compound heterozygous mutation in the DGAT1 gene on chromosome 8q24.

Identifier: DOID:0060778
Synonyms: congenital chronic diarrhea with exudative enteropathy; congenital chronic diarrhea with protein-losing enteropathy; congenital chronic diarrhoea with exudative enteropathy; congenital chronic diarrhoea with protein-losing enteropathy; congenital diarrhoea 7 with exudative enteropathy; DIAR7
Parent terms: is a autosomal recessive disease; is a congenital diarrhea; is a Infantile Diarrhea
Evidence codes: IEA electronic annotation

Associated genes (1):
- mboa-2 (O-acyltransferase;diacylglycerol O-acyltransferase): implicated via orthology, IEA based on DGAT1 (Hsa)
